# regulation of ATP-dependent activity

Organism: Mus musculus
Source: Gene Ontology annotations
Aspect: biological process
Evidence codes: IMP mutant phenotype; ISO sequence orthology

Any process that modulates the rate of an ATP-dependent activity.

Genes annotated directly (2):
- Myh6 (myosin, heavy polypeptide 6, cardiac muscle, alpha): acts upstream of or within, IMP PMID:15001446
- Tmem64 (transmembrane protein 64): acts upstream of or within, IMP (has input Atp2a2) PMID:23395171

Genes annotated directly: involved in, ISO (4):
- Napb (N-ethylmaleimide sensitive fusion protein attachment protein beta)
- Tnnt3 (troponin T3, skeletal, fast)
- Tpm1 (tropomyosin 1, alpha)
- Tpm2 (tropomyosin 2, beta)

Further genes annotated to more specific terms (42):
Sln, Ublcp1, Tlr9, Dnajc24, Nr3c2, Plscr1, Napa, Ssbp1, Tnnt2, Chtop, Tnnc1, Setmar, Pxk, Casr, Cnn3, Dnajb11, Ltf, Erln, Tor1aip2, Vcpkmt, Dnajb2, Rgn, Zc3hav1, Oxa1l, Casc3,
Tsc1, Arln, Ahsa1, Fgf10, Adrb2, Zfas1, Mrln, Vmp1, Pln, Dnm2, Strit1, Hnrnpu, Tor1aip1, Atp2a1, Fxyd2, Dnajc9, Tnni3

Identifier: GO:0043462
Synonyms: regulation of adenosinetriphosphatase activity; regulation of ATPase activity
Parent terms: is a regulation of molecular function
Child terms with annotated genes: negative regulation of ATP-dependent activity (19); positive regulation of ATP-dependent activity (25); regulation of ATPase-coupled calcium transmembrane transporter activity (11); regulation of RNA helicase activity (1); regulation of P-type sodium:potassium-exchanging transporter activity (2); regulation of potassium:proton exchanging ATPase activity (1)
